GO term: transmembrane monodehydroascorbate reductase activity
Species: Macaca mulatta
Database: Gene Ontology annotations
Description: Oxidation of monodehydroascorbate outside of a membrane coupled to the reduction of L-ascorbate to monodehydro-L-ascorbate radical on the inner side of a membrane. Electrons get transferred across the membrane during the reaction.
Identifier: GO:0140575
Parent terms: is a oxidoreductase activity
Aspect: molecular function
Evidence codes: IBA biological aspect of ancestor; IEA electronic annotation

Genes annotated directly (3):
- CYB561 (cytochrome b561): enables, IEA; IBA
- CYB561D2 (cytochrome b561 family member D2): enables, IBA; IEA
- CYBRD1 (cytochrome b reductase 1): enables, IEA
